Set: GOBP_LEYDIG_CELL_DIFFERENTIATION
Species: Mus musculus
Database: MSigDB 2026.2.Mm, GO biological process
Description: Leydig cell differentiation
Exact source: GO:0033327

Members (13):
- Amh (anti-Mullerian hormone)
- Plekha1 (pleckstrin homology domain containing A1)
- Ar (androgen receptor)
- Tmf1 (TATA element modulatory factor 1)
- Dhh (desert hedgehog)
- Map7 (microtubule-associated protein 7)
- Sf1 (splicing factor 1)
- Nkx2-1 (NK2 homeobox 1)
- Ccnd1 (cyclin D1)
- Pdgfra (platelet derived growth factor receptor, alpha polypeptide)
- Nr0b1 (nuclear receptor subfamily 0, group B, member 1)
- Nr3c1 (nuclear receptor subfamily 3, group C, member 1)
- Sgpl1 (sphingosine phosphate lyase 1)
